Organism: Homo sapiens
Source: Harmonizome dataset PFOCR Pathway Figure Associations 2024
Set type: pathway
Association: protein-pathway associations extracted from figures in published literature
Measurement: association by literature curation

Genes (9):
SMAD2 S1PR1 PDK1 GLI1 SMAD3 TLR4 CTNNB1 MTOR SMAD4

Gene list: PMC10993482__F5
Gal-1 pathways promoting EMT in cancer (Pathway Figure Optical Character Recognition, )
Study: PMC10993482
Link: https://pfocr.wikipathways.org/figures/PMC10993482__F5.html
